GO term: positive regulation of appetite
Species: Homo sapiens
Database: Gene Ontology annotations
Description: Any process that increases appetite.
Identifier: GO:0032100
Synonyms: up regulation of appetite; up-regulation of appetite; upregulation of appetite
Parent terms: is a positive regulation of response to food; is a regulation of appetite
Aspect: biological process
Evidence codes: IBA biological aspect of ancestor; IC inferred by curator; IDA direct assay; IEA electronic annotation; IMP mutant phenotype; ISS sequence or structural similarity

Genes annotated directly (6):
- FBN1 (fibrillin 1): involved in, ISS
- AGRP (agouti related neuropeptide): involved in, IMP PMID:15927146
- GHSR (growth hormone secretagogue receptor): involved in, ISS; IEA
- NPY (neuropeptide Y): involved in, ISS; IEA
- MGRN1 (mahogunin ring finger 1): involved in, IC PMID:19737927
- GHRL (ghrelin and obestatin prepropeptide): involved in, IDA PMID:11739476; ISS; IBA; IEA
